# Macrophage, Tonsil, B-cell Lymphoma

Organism: Homo sapiens
Source: CellMarker 2.0
Tissue: Tonsil
Condition: B-cell Lymphoma

Marker genes (1):
- CD68 (CD68 molecule): review (PMID 30659053)

Cell Ontology: CL:0000235
Papers: TIGIT and PD-1 Mark Intratumoral T Cells with Reduced Effector Function in B-cell Non-Hodgkin Lymphoma. Cancer immunology research 2019 (PMID 30659053)
